PMC8519939-41525 2021 248 MOESM5 ESM.xlsx-VEGF A UP V1 UP-Ensemble Gene ID
Homo sapiens, Enrichr library Rummagene signatures

Study: PMC8519939
Set type: gene sets mined from supplementary tables of open-access papers
Resource: https://rummagene.com/

Labelled up (212):
ABCA4, ABCB10, ABHD3, ADARB1, ADORA2A, AKAP3, AKAP5, AKR1B10, AKR1B15, ALDOB, AMOT, APOBEC3B, APOBEC3D, APOBEC3F, APOBEC3G, APOBEC3H, ARC, ARL4C, ATF3, BMP8A, BMP8B, CABP1, CACNB1, CALCOCO1, CAMP,
CCDC22, CCDC57, CCL2, CCL7, CCS, CD19, CD5, CD79A, CFAP410, CHRNA1, CIC, CLCN6, CLIP2, CLIP3, COL11A2, COLQ, CORO2B, CPA1, CRYGC, CRYGD, CSH1, CSH2, CSHL1, CXCL11, DBH,
DCX, DDIT3, DDIT4, DENND3, DLG2, DSG2, DTX4, DUSP8, DYRK1B, ECM1, EMILIN1, ENO2, ENO3, ENPP2, ENTREP1, EPHX1, ETFB, ETV2, EVX1, FBP2, FCGR2A, FCGR2B, FCGR2C, FEV, FGA,
FKBP6, FMO4, FMO5, FPGS, GABRA5, GDF11, GH1, GH2, GLI1, GRIK2, GUCY2D, HDAC5, HLA-DMA, HMCES, HOXB5, HS3ST1, HSD11B2, HSD17B8, HTR2A, HTT, ICAM1, ID2, IFT140, INPP5J, IQCK,
IRF5, IRF9, IRS2, ISG20, ITGB4, ITIH4, ITM2A, JCAD, KANK3, KATNIP, KCNC3, KCNMB1, KIAA0930, KMT2D, LCAT, LHX2, LMOD1, LONP2, LTB, LY6E, LYRM9, MATN2, ME3, MERTK, MGAT5,
MIA, MMP2, MN1, MTMR11, MTSS1, MYL9, MYO1A, MYO1F, NAT8, NAT8B, NCF2, NEDD9, NFKB2, NFKBIE, NINJ1, NKG7, OPRD1, OPTN, OR7E24, OVOL1, P2RX4, PAX1, PER2, PHLDA1, PIN4,
PKD1, PLA2G4C, PLTP, PPFIA4, PPL, PPP6R2, PSMB8, PTGFR, PTPRC, PTPRJ, PYY, PYY3, RAB40A, RAB40AL, RAB40B, RBMX2, RELB, RFNG, RFPL1, RFPL2, RFPL3, RFPL4A, RFPL4AL1, RGS3, RHBDD3,
RMND5B, SDC4, SEMA5A, SERPINA3, SH3BP2, SHC2, SHH, SLC12A2, SLC22A2, SMG6, SPINK2, SPOCK3, SUPT6H, TAGLN, TCEA2, TCL1A, THY1, TKTL1, TLL2, TM7SF2, TMEM8B, TNFSF12, TNFSF12-TNFSF13, TNNC2, TNS2,
TP53I11, TRAF1, TRAF5, TUB, TXNIP, UBA7, UBE2L6, ZC3H7B, ZCCHC24, ZNF205, ZNF76, ZNRF4
